# autosomal recessive progressive external ophthalmoplegia with mitochondrial DNA deletions 6

Organism: Xenopus tropicalis
Source: Alliance of Genome Resources disease annotations
Evidence codes: IEA electronic annotation

A chronic progressive external ophthalmoplegia characterized by ptosis and ophthalmoplegia as well as other clinical manifestations and multiple mtDNA deletions in muscle that has material basis in homozygous mutation in the RRM1 gene on chromosome 11p15.

Associated genes (1):
- rrm1 (ribonucleotide reductase M1): implicated via orthology, IEA based on RRM1 (Hsa)

Identifier: DOID:0070759
Synonyms: PEOB6; RRM1-related disorder
Parent terms: is a Progressive External Ophthalmoplegia with Mitochondrial DNA Deletions, Autosomal Recessive
